Relations of Homo sapiens ABCD4 in MSigDB transcription factor motif sets, through Pathway Commons

ABCD4 has its expression controlled by ELK1; RUNX1; RUNX2.